ODF1
Homo sapiens, Harmonizome dataset Pathway Commons Protein-Protein Interactions

outer dense fiber of sperm tails 1. The outer dense fibers are cytoskeletal structures that surround the axoneme in the middle piece and principal piece of the sperm tail. The fibers function in maintaining the elastic structure and recoil of the sperm tail as well as in protecting the tail from shear forces during epididymal transport and ejaculation. Defects in the outer dense fibers lead to abnormal sperm morphology and infertility. The human outer dense fibers contains at least 10 major proteins and this gene encodes the main protein. [provided by RefSeq, Jul 2008] (NCBI Entrez Gene Database, 4956)

Link: http://www.ncbi.nlm.nih.gov/gene/4956
Set type: interacting protein
Association: protein-protein associations from low-throughput or high-throughput protein-protein interaction data
Measurement: association by data aggregation

Genes (7):
CDK5R1, ODF2, SPAG4, KLC1, CDK5, SPAG5, TRIP6
